Relations of Homo sapiens KMT5B in curated interaction databases, through Pathway Commons

KMT5B interacts with ANTXR2 (IntAct) [PMID 20711500]; BRD1 (IntAct/BioGRID) [PMID 27142060]; BRD2 (BioGRID) [PMID 31753913]; BRD3 (BioGRID) [PMID 31753913]; BRD4 (BioGRID) [PMID 30554943, 31753913]; CARS1 (BioGRID) [PMID 33961781]; CBX1 (BIND) [PMID 15750587]; ESR1 (BioGRID) [PMID 24101509]; H4C1 (BioGRID) [PMID 15145825]; H4C11 (BioGRID) [PMID 15145825]; H4C12 (BioGRID) [PMID 15145825]; H4C13 (BioGRID) [PMID 15145825]; H4C14 (BioGRID) [PMID 15145825]; H4C15 (BioGRID) [PMID 15145825]; H4C16 (BioGRID) [PMID 15145825]; H4C2 (BioGRID) [PMID 15145825]; H4C3 (BioGRID) [PMID 15145825]; H4C4 (BioGRID) [PMID 15145825]; H4C5 (BioGRID) [PMID 15145825]; H4C6 (BioGRID) [PMID 15145825]; H4C8 (BioGRID) [PMID 15145825]; H4C9 (BioGRID) [PMID 15145825]; HERC5 (IntAct/BioGRID) [PMID 24981860]; MIB1 (BioGRID) [PMID 31462741]; MOB1A (IntAct/BioGRID) [PMID 24981860].
KMT5B interacts with OGDHL (BioGRID) [PMID 33961781]; RB1 (BIND) [PMID 15750587]; RBL1 (BIND) [PMID 15750587]; RBL2 (BIND) [PMID 15750587]; RIGI (BioGRID) [PMID 32513696]; SMARCD1 (BioGRID) [PMID 21988832]; TSPYL2 (IntAct/BioGRID) [PMID 32296183]; YWHAG (IntAct) [PMID 17353931]; YWHAQ (IntAct/BioGRID) [PMID 17353931]; YWHAZ (IntAct/BioGRID) [PMID 30021884].